Organism: Schizosaccharomyces pombe
Source: Gene Ontology annotations
Aspect: molecular function
Evidence codes: IMP mutant phenotype

Genes annotated directly (1):
- SPOM_SPCC320.08 (transporter): enables, IMP PMID:40526720

GO term: queuine transmembrane transporter activity
Enables the transfer of queuine from one side of a membrane to the other according to the reaction: queuine(out) = queuine(in).
Identifier: GO:0160283
Parent terms: is a transmembrane transporter activity
